positive regulation of mitochondrial membrane permeability involved in apoptotic process
Homo sapiens, miEAA, miRPathDB GO Biological process mature

microRNAs (22):
hsa-miR-125a-5p, hsa-miR-148a-3p, hsa-miR-15a-5p, hsa-miR-193a-3p, hsa-miR-205-5p, hsa-miR-21-5p, hsa-miR-214-3p, hsa-miR-221-3p, hsa-miR-26a-5p, hsa-miR-27a-3p, hsa-miR-29a-3p, hsa-miR-29b-3p, hsa-miR-30a-3p, hsa-miR-30a-5p, hsa-miR-30e-3p, hsa-miR-33b-5p, hsa-miR-34a-5p, hsa-miR-3606-3p, hsa-miR-429, hsa-miR-513a-3p, hsa-miR-513c-3p, hsa-miR-92a-3p
